Organism: Homo sapiens
Source: Harmonizome dataset DisGeNET Gene-Phenotype Associations
Set type: phenotype
Association: gene-phenotype associations curated from genetic association studies
Measurement: genetic association by data aggregation from genome-wide association and other genetic association studies

Genes (25):
- POLK (DNA polymerase kappa)
- SLC6A3 (solute carrier family 6 member 3)
- CYP1A1 (cytochrome P450 family 1 subfamily A member 1)
- NFE2L2 (NFE2 like bZIP transcription factor 2)
- PPP2R2A (protein phosphatase 2 regulatory subunit Balpha)
- PON1 (paraoxonase 1)
- EPHX1 (epoxide hydrolase 1)
- PPP2R5E (protein phosphatase 2 regulatory subunit B'epsilon)
- ERCC4 (ERCC excision repair 4, endonuclease catalytic subunit)
- XRCC1 (X-ray repair cross complementing 1)
- MGMT (O-6-methylguanine-DNA methyltransferase)
- APEX1 (apurinic/apyrimidinic endodeoxyribonuclease 1)
- INS (insulin)
- HIF1A (hypoxia inducible factor 1 subunit alpha)
- GSTM1 (glutathione S-transferase mu 1)
- XPA (XPA, DNA damage recognition and repair factor)
- CYP2E1 (cytochrome P450 family 2 subfamily E member 1)
- PPP2R5C (protein phosphatase 2 regulatory subunit B'gamma)
- GSTT1 (glutathione S-transferase theta 1)
- RAD51 (RAD51 recombinase)
- EPO (erythropoietin)
- H2AX (H2A.X variant histone)
- XPC (XPC complex subunit, DNA damage recognition and repair factor)
- RASSF1 (Ras association domain family member 1)
- CDKN2A (cyclin dependent kinase inhibitor 2A)

Set: Micronuclei, Genotoxicant-Induced
Link: https://www.disgenet.org/browser/0/1/0/C1449862
